TFs Regulate miRNAs related to cardiac hypertrophy Homo sapiens WP1559
Homo sapiens, Enrichr library WikiPathways 2016

Set type: genes taking part in a curated pathway
Resource: http://www.wikipathways.org/index.php/Download_Pathways

Genes (13):
- STAT3 (signal transducer and activator of transcription 3)
- PPP3R1 (protein phosphatase 3 regulatory subunit B, alpha)
- AKT2 (AKT serine/threonine kinase 2)
- MIR125B1 (microRNA 125b-1)
- TGFB1 (transforming growth factor beta 1)
- NFKB1 (nuclear factor kappa B subunit 1)
- MIR1-1 (microRNA 1-1)
- MIR21 (microRNA 21)
- RASGRF1 (Ras protein specific guanine nucleotide releasing factor 1)
- MIR133B (microRNA 133b)
- MYEF2 (myelin expression factor 2)
- AKT1 (AKT serine/threonine kinase 1)
- MIR125B2 (microRNA 125b-2)
